Organism: Rattus norvegicus
Source: Rat Genome Database disease ontology annotations
Evidence codes: ISO sequence orthology

Genes annotated directly (1):
- Otud6b (OTU deubiquitinase 6B): ISO from OMIM; ISO from ClinVar PMID:25741868

Disease: Intellectual Developmental Disorder with Dysmorphic Facies, Seizures, and Distal Limb Anomalies
An autosomal recessive severe multisystem disorder characterized by poor overall growth, developmental delay, early-onset seizures, intellectual disability, and dysmorphic features. (OMIM)
Identifier: DOID:9000505
Synonyms: IDDFSDA; OTUD6B-related condition; OTUD6B-RELATED DISORDERS
Parent terms: is a intellectual disability; is a epilepsy; is a Facies; is a Congenital Limb Deformities; is a Craniofacial Abnormalities
